TAL1 G1EER4 MM9
Mus musculus (genes given as human orthologs), ChEA3, ENCODE ChIP-seq library

Content: genes bound by the factor in one ENCODE ChIP-seq experiment

Putative targets (690):
ERN1, NANP, STX17, CDR2, IBTK, ARHGEF40, RBM39, MTFR1, ABCG4, SLC51A, SPTA1, PTPN7, MPPE1, CERS2, ADGRG1, OTUD5, BRD7, CHD9, AQP8, SLC30A9, NOC3L, TIPIN, SDHAF2, BCLAF1, TMEM120B,
LRRFIP2, KCTD13, FAHD1, NUPR1, H4C14, GDPGP1, EDA2R, NFIX, GARIN5A, GTF2B, ARHGEF12, SCARB1, EGFL8, CDK5RAP3, MTF1, COMT, HECTD1, SEC14L1, SLC1A5, EFHD2, TMEM14C, MAP1LC3B, RHOT2, CCT7, CPOX,
HMBS, PTGIR, DAAM1, NUCB1, NCOA4, ATG4D, CCT3, NQO2, ABHD16A, GDAP2, WDSUB1, PTGDR2, SIPA1, TMEM190, CREG1, DDX28, IL1B, ACSS1, RAC2, RGS18, SYNE3, SNHG12, FEN1, PRAM1, PRDX6,
CSF2RB, OSCAR, NDUFA3, SLC52A3, PIN1, NUDT19, TMEM198, MRPL15, PRKAG1, FBXW7, CANX, RCSD1, KLF1, ITM2B, PLEKHA4, AP5S1, SERINC3, ATP13A1, SMCR8, SACK1D, DONSON, MRPL52, ANKRD61, WDR13, LMBR1,
TBC1D24, TLCD4, ORMDL3, COMTD1, PDCD4, SCRT1, CIB1, ART4, ATP6V0A1, SNORA61, NPRL3, PTPA, ERMAP, BID, SMIM5, UBA52, BOLA3, AZIN1, TRIM10, SAPCD2, TXNDC9, BSG, CCNA2, ZC3H4, CCND2,
BAZ1A, NDUFS5, SBNO2, RMRP, FN3K, HEMGN, ACTRT3, DNAJC8, PPP1R13B, TMC6, LYL1, TEAD3, RAD23A, ADGRE5, RMDN3, CENPN, NHLRC4, MKLN1, ERLN, VAMP2, H3C6, WFIKKN1, COMMD9, SLC25A21, UBLCP1,
MRPL11, CYB5R3, TTLL12, SLC6A9, TLNRD1, NTN3, PKLR, IER5, TANGO2, LGALS7, GUCD1, TEF, TIMM8B, TAOK3, GP9, NELFA, WDR3, NXPE4, ATP5F1C, NRGN, SLC4A1, LMO2, GP1BA, GADD45G, HNRNPH1,
IL9R, SOAT2, NAGA, ARRB1, SMAP2, SELENBP1, SOWAHA, REEP6, EIF4EBP1, NDST2, KLHL7, PSKH1, IRF3, ORAI3, GPR146, CPNE7, DEGS1, CENPH, CPT1A, TFR2, CDC6, RPL41, NPEPL1, TCP11L1, DUSP28,
SNRPD3, UNC50, KCNN4, TMEM258, SLC44A1, CRLF3, SLC46A3, CTSE, TBCCD1, VPS37B, CRAT, HNRNPR, SLC26A11, METTL6, NSMAF, GLRX5, HAGH, VCPIP1, ST3GAL2, RNF123, NEK8, HADH, ARFGEF2, GFI1B, TRIM56,
TAB1, ALDH4A1, DDIT3, SSX2IP, NINJ1, RNF139, MPP2, GRK6, MVB12B, KMT5C, POLR3K, RPL28, DNAJC16, FERMT3, EML3, CLCN3, DHDH, HECTD3, ORC2, NT5C3A, HDLBP, MAPK14, COLEC11, G3BP1, CAMTA1,
PPAN, SLC39A8, TMX1, MGAT4B, SMIM13, CKAP2L, TMEM95, ELAVL1, ING5, TIRAP, PFKL, WBP2, IFI30, CERCAM, EIF4G1, CD248, RAPGEF6, PTPN6, MCPH1, SRSF5, BTNL10P, ABHD15, SF3A3, SEPTIN2, EIF3I,
PPP6R2, GFAP, SH2B3, TMCC2, VAMP8, LETM1, SMG5, PRDX3, ZC3H10, UBE2L6, NUP88, R3HDM4, CMC2, MVD, ID1, RBP2, FAM227B, FUT8, SEC22A, SMIM3, RPAIN, UBE2O, ARL8B, YBX3, MC1R,
NFE2L2, UOX, KLHL21, SCARNA13, SRRM1, CMTM6, PTMA, TTPAL, HERC1, PGLS, BLM, PIGV, DEF6, CHRAC1, GPD1, IBA57, TUBGCP3, INAFM1, APEH, PHETA2, UTP6, SLC43A3, GAS2L1, TNNC1, ELF1,
TNFRSF14, NUDT22, ART1, HNRNPL, WWP2, DTYMK, ACKR1, NINL, ICAM4, RPP25, PSME3, POLD1, ARHGDIG, DUS2, RIPPLY3, TUBB3, INF2, MED17, SLC16A13, SPG21, ZFP1, PPP1R37, TMC8, REEP4, ATF1,
CDC42EP4, MARCHF6, PTPRVP, AHCTF1, DDAH2, DAZAP1, STX11, SLC22A4, MBNL1, GRK5, CAMSAP2, NUDT18, PLVAP, CCL25, CBFA2T3, SNORD99, ST3GAL5, EIF3B, SLC24A1, PPP3CB, MYNN, CTSB, TXNDC11, FBL, TMEM210,
CCDC97, DARS1, CLN8, PYCR2, CCDC63, NCKIPSD, SLC16A10, MRPL53, SLC9A1, PARP16, FKBP8, CITED4, SNORA44, ITGB7, ARHGDIB, OXSR1, FXN, MALAT1, CAT, CPSF7, KGD4, ALAS2, EP400, SLC2A4, SNORA16A,
WNK4, NOCT, DCAF11, KIF23, LRRC39, BHLHA15, GTPBP2, ANKFY1, SAMD14, CMAS, TMPRSS9, IFRD2, CLINT1, PRELID2, SMIM1, FECH, KLF11, SNRNP40, GTPBP1, TOP3A, TAF1C, MVB12A, MIR339, THRA, MST1,
EPN1, SIN3A, TCP11L2, SLX4, SNHG10, EXOC7, CABIN1, CSK, SLC30A10, PANK4, TOP3B, ATP5MF, PIGQ, SETD2, IL4, TRAF5, MFSD2B, PUM1, USB1, DOHH, HAVCR2, MOB2, RSU1, AGFG2, PPP2R5B,
SPTB, ARTN, BTG2, TNFAIP2, DEPDC1B, SDE2, SDHD, KEL, UBA7, DSTN, GCLM, TBXAS1, DYNLT2B, CDC42EP2, STK25, CCR1, NCLN, HOOK2, PCYT2, TMEM234, JOSD2, FADS3, NCKAP1, RNF181, PLAGL2,
GPX1, SMAP1, SNX22, C2CD4A, PSMF1, GADD45A, CHPF, ADCY6, PRDX2, AK8, ABCC5, C12orf57, TTC39A, PCBP1, PAQR6, PDPK1, CCNE1, ALDH8A1, BLVRB, TMOD1, TRIM8, CRYBA4, OPTC, RIPOR1, APH1A,
MRPL38, POFUT1, POLG, B9D2, JOSD1, MIER3, GYPC, MICALL2, PARP1, SPHK1, ANP32E, S1PR1, PDIA2, NAA38, TREML2, DAGLB, PPFIA4, NXPE2, PPP2R1B, ARL6IP1, TMED1, PITHD1, RABGAP1L, ATP2B4, EYA1,
DNAJA3, AP2A1, SLC40A1, TRAPPC10, KIN, TRAPPC9, CCDC24, FOXH1, BCAT2, GID8, LAPTM4A, BACH1, LRRC8B, MAP2K2, RHAG, STOM, FRRS1, ROM1, ABCB6, DENND2C, RALB, UTRN, FADD, TLK1, NISCH,
TRPT1, EVI5, SHMT2, CDAN1, RNASE6, SNCA, ARHGEF1, ITGA2B, GSE1, EIF5B, NR1D2, NFXL1, ZCCHC17, VPREB1, PNPO, TMEM161A, TUBA4A, TMEM86B, RAB30, TMOD3, PAQR7, ZBTB12, MPHOSPH6, LBR, NOMO1,
BCL2L12, ZRSR2P1, SH3GLB2, ACYP1, NEURL3, TRIM15, VDAC1, SKIL, KCNH2, RABGEF1, COA5, RHD, RNPC3, S1PR4, PPOX, UNC13D, TSPAN32, TBC1D5, SPTY2D1, ISCA1, IFNGR2, PRADC1, PPP1R15B, ITGB2, MSL1,
PDK1, SNX21, USP4, SMPD1, SGSH, DNAJB11, TUBB4B, AGPAT5, FGF2, KCTD7, IRGM, RPS29, FBXW5, ASIC4, KCTD11, UNC119, PRKAB1, METAP2, PKD2L2, UROD, ASB6, ZBTB39, TRIM58, TXNRD2, TSPO2,
STK11, PSAT1, ATP6V1E1, PRDX1, RBCK1, DNAJB2, PPP1R15A, ACP5, USP15, ACHE, EIF2AK1, DNM2, DNAJC19, ARF5, IRGQ, IZUMO1, ARHGEF25, SLC12A6, ALPK3, CEP70, C8G, SNX32, ROGDI, SNORD57, RGS11,
RNASEH2A, RAB14, HECW1, TBL3, REEP5, MEPCE, PFKFB4, P2RX4, YPEL4, GYPA, RANBP2, GINS4, SCRIB, MDC1, GSK3A, MIMS2, USP14, AFG3L2, ATMIN, MYBL2, EPOR, AP1M2, LONRF1, FIBCD1, NT5DC3,
HHEX, ADD1, VARS1, CCRL2, PTDSS2, SLC38A5, KPTN, GPS2, AP1AR, EAF1, FBXO3, WBP4, EMC10, MIR486-1, UBXN2B
